Organism: Homo sapiens
Source: Gene Ontology annotations
Aspect: biological process
Evidence codes: IDA direct assay

Genes annotated directly (3):
- HLA-A (major histocompatibility complex, class I, A): involved in, IDA PMID:25631937
- HLA-E (major histocompatibility complex, class I, E): involved in, IDA PMID:25631937
- XCL1 (X-C motif chemokine ligand 1): involved in, IDA PMID:10887101

GO term: positive regulation of CD8-positive, alpha-beta T cell proliferation
Any process that activates or increases the frequency, rate or extent of CD8-positive, alpha-beta T cell proliferation.
Identifier: GO:2000566
Parent terms: is a positive regulation of alpha-beta T cell proliferation; is a regulation of CD8-positive, alpha-beta T cell proliferation; is a positive regulation of CD8-positive, alpha-beta T cell activation
Regulates: positively regulates CD8-positive, alpha-beta T cell proliferation
